GO term: NAD+-protein-tyrosine ADP-ribosyltransferase activity
Species: Xenopus laevis
Database: Gene Ontology annotations
Description: Catalysis of the reaction: L-tyrosyl-[protein] + NAD+ = H+ + nicotinamide + O-(ADP-D-ribosyl)-L-tyrosyl-[protein].
Identifier: GO:0140808
Parent terms: is a NAD+-protein mono-ADP-ribosyltransferase activity
Aspect: molecular function
Evidence codes: IEA electronic annotation; ISS sequence or structural similarity

Genes annotated directly (1):
- parp1.L (poly(ADP-ribose) polymerase 1 L homeolog): enables, ISS; IEA
